Organism: Homo sapiens
Source: KEA3, GTEx.coexp library
Content: genes co-expressed with the kinase across GTEx samples

Co-expressed genes (300):
AAK1, AASDHPPT, ACOT7, ADD2, ADGRA1, AGBL4, AJAP1, AK5, AMPH, ANKRD34C-AS1, ANKRD46, APBA1, APBA2, ASIC2, ASTN1, ATCAY, ATL1, ATP1A3, ATP2B3, ATP6V0A1, ATP6V1A, ATP6V1B2, ATP6V1C1, ATP6V1E1, ATP6V1H,
ATP9A, ATXN7L3, B4GAT1, BAG4, BEND6, BEX1, BEX5, BMERB1, BRINP1, BRSK1, BTRC, C11orf87, C1orf216, C2orf80, CACNG3, CACNG7, CACNG8, CADM2, CADPS, CALM1, CALM3, CAMK2A, CBLN2, CCDC184, CCK,
CDH8, CDK5, CDK5R1, CDK5R2, CELF4, CEND1, CEP15, CHN1, CHRNB2, CLEC2L, CNTNAP2, CNTNAP5, CREG2, CSMD1, CSRNP3, CTXN2, DACH2, DBNDD1, DLG2, DLGAP1, DNAJC5, DNAJC6, DNM1, DPF1, DPP10,
DYNC1I1, EID2, EIF4E1B, ELAVL2, ELAVL4, ELFN2, ENC1, EPB41L1, EPHA5, ERC2, FAIM2, FAM120A2P, FAM171A2, FAM217B, FAM234B, FAM81A, FBLL1, FBXO41, FRMPD4, FRRS1L, FSD1, GABBR2, GABRA1, GABRA3, GABRB3,
GABRG2, GAD1, GAP43, GDAP1, GDAP1L1, GDPD1, GLRB, GNG3, GPRASP3, GPRIN1, GRIA2, GRIA3, GRIN1, GRIN2A, GRIN2B, GRIN3A, GRM7, GSK3A, HECW1, HMGCLL1, HPCAL4, HS3ST4, IDS, INA, INPP5F,
KCNC2, KCNIP4, KCNQ3, KCNV1, KCTD16, KIAA0319, KIAA1549L, KIF1A, KIF21A, KIF3A, KIF3C, KIFAP3, KLC1, KRT222, LANCL2, LASP1NB, LHFPL4, LIMK1, LINC01122, LINC01234, LINC01963, LINC02389, LINGO1, LMBRD2, LRFN2,
LRRC4, LRRTM2, LRRTM3, MAGEE1, MANEAL, MAP1A, MAP2, MAP7D2, MAPK10, MAPK9, MAPRE3, MAPT, MIR124-2HG, MLLT11, MOAP1, MTMR7, MYO5A, MYT1L, NALF1, NAP1L2, NAP1L3, NAP1L5, NAPB, NAPG, NECAP1,
NEFM, NELL1, NELL2, NGRN, NKIRAS1, NOS1AP, NPM2, NRCAM, NRG3, NRSN1, NSF, NYAP1, OLFM1, OLFM3, OPCML, PABPC1L2A, PABPC1L2B, PACSIN1, PAK1, PFN2, PGBD5, PGM2L1, PHF24, PITHD1, PLPPR5,
PNMA2, PNMA3, PNMA8A, PNMA8B, PPFIA2, PPP1R3F, PPP2CA, PPP2R2C, PPP3R1, PREPL, PRKACB, PRKAR1B, PTPRD-DT, R3HDM1, RAB39B, RAB3A, RAB3C, RAB6A, RAB6B, RALYL, REEP2, RGS4, RGS7, RIMKLA, RIMS3,
RNF11, RNF157, RNF187, RPH3A, RTN1, RTN3, RUNDC3A, SCAMP5, SCN1A, SCN2B, SCN3B, SEPTIN3, SERPINI1, SEZ6L, SGTB, SLC17A7, SLC4A10, SLC6A17, SLC9A6, SLITRK1, SMIM10L2B, SMIM13, SMIM17, SNAP25-AS1, SNAP91,
SNCB, SNPH, SNTG1, STAU2, STMN2, STMN3, STOML1, SULT4A1, SV2A, SV2B, SVOP, SYN1, SYN2, SYNGR3, SYNJ1, SYP, SYT1, SYT13, SYT3, TAFA1, TAFA2, TAGLN3, TMEM132D, TMEM132E-DT, TMEM271,
TMEM59L, TOLLIP, TPPP, TRAPPC6B, TRIM23, TRIM37, TSPYL1, TSPYL4, TUBB2A, UBE2V2, UBQLN2, UCHL1, VAMP2, VSNL1, VSTM2A, VSTM2A-OT1, VWC2L, WDR47, WDR7, WSB2, YWHAB, YWHAG, YWHAH, ZDHHC22, ZNF365

Kinase: MAP2K4 (mitogen-activated protein kinase kinase 4)
